Transcription factor: ZNF235 (zinc finger protein 235)
Species: Homo sapiens
Database: ChEA3 tissue library, circulatory
Content: genes co-expressed with the factor in samples of this tissue

Co-expressed genes (300):
CALB1, TTC34, EPPIN, NXNL2, ZNF670-ZNF695, IGFL4, CCDC125, ERVW-1, TIGD1, ASB4, AKR1B15, GOLGA2P5, UNC80, SCART1, POLR1HASP, ZBTB37, ACSM2A, RP11-646I6.3, STK33, LINC02898, TPH2, SPATA6L, NUDT16L2P, TMC2, UBN2,
NOPCHAP1, NPAP1, AP3B2, FGF13, RP11-308D16.2, FAM47E, RPAP2, TRAPPC3L, DPY19L2P2, ATP10B, MTRFR, DYNAP, AC008072.1, ANKRD36BP2, CCDC171, POU5F2, XRCC2, RDH16, RP11-124L9.2, B4GALNT2, ANKLE1, SHPRH, DELEC1, BAZ2B, PARP15,
AL023806.1, CAPS2, PGBD2, KLF8, ZDHHC15, GALR1, ORC4, ZNF445, BEST3, HELB, EYS, CYB5R5, CC2D2B, DDHD1, ZNF233, FAM241A, KCNB1, PCDHA4, TAC4, SERPINA10, AP002962.1, ZNF280D, MYORG, ZC3H11D, CLN5,
UGT8, CTD-2554C21.2, HTN1, LHFPL5, NEDD4, VNN3P, OLA1P3, B3GAT1, CYB5R4, ABO, GADL1, SULT1C5P, TEX35, CYP46A1, ARID1B, MIPOL1, MBD5, SOX5, KLRD1, WDPCP, COA1, CFLAR, APOL4, ZBTB44, BLOC1S6,
ZNF471, UTS2B, KCNV1, SRD5A1, RP11-1023L17.1, RP11-153M7.3, SMG1, ZNF75D, OPHN1, CFAP69, EFCAB13, RP11-504P24.3, KPNA5, RP11-455G16.1, AC024560.3, BMS1P1, ZNF347, RP11-124L9.1, DGCR5, LECT2, RP11-453N18.1, ZNF529, L2HGDH, SHISA9, CCDC169,
FRK, RP11-749H20.3, ADH4, POTEC, CYSLTR1, AC073333.1, INTU, ANKEF1, PPP5D1P, CFL1P1, ANKRD20A19P, RP11-33B1.1, PHC3, RP5-1021I20.4, N4BP2L2, ZNF207, KIAA1328, ATP9B, SZT2, GLIPR1L2, CCDC148, TMEM45A, C4BPB, CECR7, ODF2L,
CARINH, TMEM229B, ADAM32, KIAA2012, ZNF480, KMT2C, SMAD2, KCNJ13, STARD9, DMTF1, DLEU1, GOLGA2P11, ZNF37A, CLEC4E, RP11-203I2.2, KIAA0825, RP11-231N9.1, FNTA, CCDC122, DIP2C-AS1, CCDC30, TEX9, SHOC1, PCCA, CLMN,
MAK, SYNE2, ZFP14, ZSCAN30, INO80D, POU2F1, ZNF562, RASEF, PFN1P2, WTIP, ZNF429, ZNF154, CTD-2311M21.2, FAM151B, RP11-22B10.3, GPR18, NFX1, SETMAR, PATE4, FCRL5, DGKH, EFHC1, TAS2R18P, L3MBTL1, CPN2,
SSBP2, AL136097.1, KANSL1L, SYCP1, MKLN1, VPS13C, GRIA1, FAM135A, HLA-L, LRRTM2, RP11-9J18.1, ZNF678, LNPEP, GLB1L3, MUC20, ZNF37BP, RAD51D, RP11-386I23.1, SPATA6, RP11-484L7.2, ACSM2B, ZNF44, EFCAB6, LRRC37B, CRLF3,
SNRPGP18, SYN3, RP3-449O17.1, RNPC3, ASCC1, MAGI2, FAM228B, ATAD2B, ZNF546, MORC4, CCDC83, ZNF808, ARID2, ABHD12B, RCOR3, FTO, MPPED2, ZNF264, ASPA, NAIP, ZNF814, ZEB2, AC092881.1, SFT2D2, OTULIN,
ARHGEF6, BCAS3, ZNF559, ARHGAP15, MTCYBP32, CYSLTR2, RLIMP1, ACSBG1, GAB1, POC1B, HMBOX1, SCG3, ATP8A1, ANKRD10, SPEF2, RP11-226E21.4, BRWD1, ZNF736, REPS2, KYNU, PHIP, FSIP2, ABCC9, USF3, GRK3,
NFAT5, GPR155, ARHGEF9, DSC2, CDKL5, NPIPB9, PRDM5, C2CD3, WASH5P, CLASP2, ADGB, AGO3, GOLGA8J, RP11-277I20.2, COL28A1, RBM33, TPRXL, SMIM8, EFCAB3, PAXIP1, TMEM182, PUS7L, NIPBL, CHP2, SHC4
